cleidocranial dysplasia 1
Homo sapiens, GenCC gene-disease validity submissions

Identifier: MONDO:0007340

Genes (1):
- RUNX2 (RUNX family transcription factor 2): definitive (autosomal dominant, Ambry Genetics); strong (autosomal dominant, Labcorp Genetics (formerly Invitae)) PMID:9182764 PMID:10521292; supportive (autosomal dominant, Orphanet); strong (autosomal dominant, PanelApp Australia) PMID:20301686; 1 more
